Organism: Homo sapiens
Source: Enrichr library Rare Diseases AutoRIF Gene Lists
Set type: genes associated with a disease
Resource: https://amp.pharm.mssm.edu/geneshot/

Genes (17):
- ACTA2 (actin alpha 2, smooth muscle)
- XDH (xanthine dehydrogenase)
- DDN (dendrin)
- ADO (2-aminoethanethiol dioxygenase)
- CLU (clusterin)
- MIP (major intrinsic protein of lens fiber)
- EGF (epidermal growth factor)
- INF2 (inverted formin 2)
- CCR2 (C-C motif chemokine receptor 2)
- HPRT1 (hypoxanthine phosphoribosyltransferase 1)
- UMOD (uromodulin)
- DAP (death associated protein)
- HLA-B (major histocompatibility complex, class I, B)
- EGFR (epidermal growth factor receptor)
- APRT (adenine phosphoribosyltransferase)
- SRL (sarcalumenin)
- SPRR2F (small proline rich protein 2F)

Gene set: Adenine phosphoribosyltransferase deficiency
